# PAX7 (paired box 7)

Organism: Homo sapiens
Source: ChEA3 tissue library, muscle
Content: genes co-expressed with the factor in samples of this tissue

Co-expressed genes (300):
TACR3, OTOF, INS-IGF2, CAPN6, PEG10, PROM1, TPPP3, NRK, ERBB3, C1QTNF3, CHODL, IGSF1, NNAT, ITM2A, ARHGAP36, CALCR, SEPTIN4, PLP1, MYH3, PRR32, KRT39, FGFR4, PRND, NCOA1, PEG3,
C1QTNF2, MYH8, COL6A6, MYL5, DCAF12L2, IL17B, CLCN5, TTYH2, DBX1, EMILIN3, JUN, IL20RA, KIF24, AC240274.1, KCNE5, IGDCC4, KRT40, ATP1B4, CASQ2, ENPP6, KREMEN1, PAFAH2, CCN3, BRD3, HIF3A,
GPC4, DRD5P1, PLAGL1, ARK2C, TCEAL7, CNTNAP4, SLC15A2, FNDC1, LSM3P3, EDA, MYO16, SQSTM1P1, GATM, OGN, LRTM1, TSPAN12, DIPK1C, CD34, EPCIP, DCAF12L1, PCDH12, SHISA6, VWA5A, VSTM4, PSEN2,
MAGEL2, GCG, ZPR1, EBF3, EGR1, SCN3B, CAV3, ATP5PBP2, SOX10, UGT3A1, APLNR, MEOX2, SAGE2P, ARMCX4, TENM1, SPRY1, MEF2C, AFAP1L1, GFRA1, CHRND, CASD1, HSPB2-C11orf52, PLCE1, OXER1, SEMA6A,
FGFRL1, INKA2, TSPYL5, TMEM26, WDR44, CDKN1C, FZD10, OLFML2A, FOS, ANKRD65, GALNT17, KLHDC10, MEGF10, SGCD, ADCYAP1R1, BLCAP, FTH1P22, LRRN1, CA10, FGF4, CETP, KCNQ4, MYOG, KERA, TNMD,
OTUD4, TGFB3, AGPAT5, WSCD1, PROKR1, DAG1, EFS, KLHL41, NET1, AGTR1, ZNF302, MPO, NEURL1B, KLHL13, SOX8, MRAP2, HBG1, DCHS2, CDH5, PRKACA, LRIG1, C1orf105, RTN4RL2, MYL11, CDH15,
CNOT6L, EIF3L, FRMPD1, ARPP21, N4BP3, PGBD5, HBG2, COL20A1, ASPN, MYOM3, SRL, PREPL, SPARCL1, COL5A3, DCX, ADAM22, SHANK1, DTX4, AC021021.1, AGTR2, CHRNG, FBXO10, ZNF135, NDUFV3, SGCB,
SLF2, SRGAP3, EFCAB14, ARHGEF7, ATP9A, TLN2, DPYSL5, ITGA9, PECAM1, CD93, GABRQ, SEMA6B, REEP1, FHDC1, SHISA2, HS6ST2, VPREB1, SOSTDC1, KCNMB2, MC5R, RNF144A, HSPA12B, VWA1, CCDC88C, SCN7A,
SRPK3, SMAD1, ANGPTL1, AHDC1, DSCAM, MTURN, MCU, RP11-196G11.1, ZNF556, FAM171A2, ICOSLG, EBF2, ATF7, MAPK8IP1, SOX7, STAC, ZNF385D, PRRT4, CXCR4, TIE1, GAS7, DLL1, MADCAM1, RP11-766F14.2, PPP1R9A,
CAVIN4, MED12, TSPAN33, EHBP1L1, LCN10, TMCC3, HEYL, GJA4, PITX3, CCNG2, NFIB, GAS1, PRTN3, KY, FMNL3, UCP2, PRR18, CALCRL, PALM2AKAP2, CXCL13, SCAPER, GPX7, KDM2A, LZTS1, ROBO4,
HOXD8, PM20D2, RP11-815J4.7, RTKN, SEC14L1, COL21A1, PIK3C2B, ESYT3, KSR1, UCMA, CITED1, HMGN2P17, BTBD3, PRLR, NOTCH3, OR13C6P, NBPF1, FOSB, MSL1, DMPK, CYP26B1, RPSAP63, ENPP4, COBL, ZBTB18,
OLFML2B, MYL1, UBTD2, FZD9, HRH3, AGAP1, TCF4, TMEM131L, MCAM, ZNF662, CHRD, DYSF, IL17RD, TFCP2, ZIM2, ZNF704, DEFA3, PI15, TIMD4, GAREM1, TPM2, LTK, CIMIP2C, DMRT2, ADCY1
